Gene set: GGCT
Species: Homo sapiens
Database: Harmonizome dataset Pathway Commons Protein-Protein Interactions
Description: gamma-glutamylcyclotransferase. The protein encoded by this gene catalyzes the formation of 5-oxoproline from gamma-glutamyl dipeptides, the penultimate step in glutathione catabolism, and may play a critical role in glutathione homeostasis. The encoded protein may also play a role in cell proliferation, and the expression of this gene is a potential marker for cancer. Pseudogenes of this gene are located on the long arm of chromosome 5 and the short arm of chromosomes 2 and 20. Alternatively spliced transcript variants encoding multiple isoforms have been observed for this gene. [provided by RefSeq, Dec 2010] (NCBI Entrez Gene Database, 79017)
Link: http://www.ncbi.nlm.nih.gov/gene/79017
Set type: interacting protein
Association: protein-protein associations from low-throughput or high-throughput protein-protein interaction data
Measurement: association by data aggregation

Genes (79):
- S100A14 (S100 calcium binding protein A14)
- PARD3 (par-3 family cell polarity regulator)
- MCM7 (minichromosome maintenance complex component 7)
- HSPA9 (heat shock protein family A (Hsp70) member 9)
- TUBA1A (tubulin alpha 1a)
- GPS1 (G protein pathway suppressor 1)
- PRICKLE3 (prickle planar cell polarity protein 3)
- RASSF10 (Ras association domain family member 10)
- A2ML1 (alpha-2-macroglobulin like 1)
- RBBP4 (RB binding protein 4, chromatin remodeling factor)
- AZGP1 (alpha-2-glycoprotein 1, zinc-binding)
- C1orf35 (chromosome 1 open reading frame 35)
- HSPA8 (heat shock protein family A (Hsp70) member 8)
- HSPA2 (heat shock protein family A (Hsp70) member 2)
- DNAJB11 (DnaJ heat shock protein family (Hsp40) member B11)
- EGFR (epidermal growth factor receptor)
- PPP1CC (protein phosphatase 1 catalytic subunit gamma)
- PCBP1 (poly(rC) binding protein 1)
- CSNK2B (casein kinase 2 beta)
- SNAP29 (synaptosome associated protein 29)
- RPS4X (ribosomal protein S4 X-linked)
- SERPINB3 (serpin family B member 3)
- PTOV1 (PTOV1 extended AT-hook containing adaptor protein)
- TP53BP2 (tumor protein p53 binding protein 2)
- SHC1 (SHC adaptor protein 1)
- FABP5 (fatty acid binding protein 5)
- CTSD (cathepsin D)
- CCDC85B (coiled-coil domain containing 85B)
- SRRM2 (serine/arginine repetitive matrix 2)
- RPS18 (ribosomal protein S18)
- RASSF7 (Ras association domain family member 7)
- UBC (ubiquitin C)
- TCOF1 (treacle ribosome biogenesis factor 1)
- ANXA1 (annexin A1)
- AP2B1 (adaptor related protein complex 2 subunit beta 1)
- CSTA (cystatin A)
- ANO5 (anoctamin 5)
- USP9X (ubiquitin specific peptidase 9 X-linked)
- PPP1R13B (protein phosphatase 1 regulatory subunit 13B)
- PPP1CB (protein phosphatase 1 catalytic subunit beta)
- CPVL (carboxypeptidase vitellogenic like)
- SLC3A2 (solute carrier family 3 member 2)
- CSNK2A1 (casein kinase 2 alpha 1)
- HSPA1L (heat shock protein family A (Hsp70) member 1 like)
- LRCH2 (leucine rich repeats and calponin homology domain containing 2)
- PPP1CA (protein phosphatase 1 catalytic subunit alpha)
- CCDC85C (coiled-coil domain containing 85C)
- H4C6 (H4 clustered histone 6)
- SAPCD2 (suppressor APC domain containing 2)
- SMR3B (submaxillary gland androgen regulated protein 3B)
- S100A7 (S100 calcium binding protein A7)
- HSPA5 (heat shock protein family A (Hsp70) member 5)
- PTPN13 (protein tyrosine phosphatase non-receptor type 13)
- DVL3 (dishevelled segment polarity protein 3)
- DDB1 (damage specific DNA binding protein 1)
- GDI2 (GDP dissociation inhibitor 2)
- MMP14 (matrix metallopeptidase 14)
- APP (amyloid beta precursor protein)
- GRB2 (growth factor receptor bound protein 2)
- HECW2 (HECT, C2 and WW domain containing E3 ubiquitin protein ligase 2)
- UBE4B (ubiquitination factor E4B)
- ATP5F1A (ATP synthase F1 subunit alpha)
- TUFM (Tu translation elongation factor, mitochondrial)
- AP2A1 (adaptor related protein complex 2 subunit alpha 1)
- VANGL1 (VANGL planar cell polarity protein 1)
- G3BP1 (G3BP stress granule assembly factor 1)
- SPRR2E (small proline rich protein 2E)
- UBASH3B (ubiquitin associated and SH3 domain containing B)
- NELL1 (neural EGFL like 1)
- ERRFI1 (ERBB receptor feedback inhibitor 1)
- KCMF1 (potassium channel modulatory factor 1)
- SERPINB4 (serpin family B member 4)
- DVL2 (dishevelled segment polarity protein 2)
- SUSD1 (sushi domain containing 1)
- RASSF9 (Ras association domain family member 9)
- PRICKLE1 (prickle planar cell polarity protein 1)
- AHNAK (AHNAK nucleoprotein)
- DOCK7 (dedicator of cytokinesis 7)
- DVL1 (dishevelled segment polarity protein 1)
